cation homeostasis (GO:0055080)
Saccharomyces cerevisiae, YeastEnrichr library GO Biological Process 2018

Set type: genes annotated to a Gene Ontology biological process

Genes (11):
ATC1, HAL5, KKQ8, PDR5, PGM2, SAT4, SKY1, SNQ2, TRK1, TRK2, YVC1
